# Cholestane-3,7,12,25-tetrol-3-glucuronide

Organism: Homo sapiens
Source: Harmonizome dataset HMDB Metabolites of Enzymes
Set type: metabolite
Association: protein-metabolite associations by manual literature curation
Measurement: association by literature curation

Genes (18):
- UGT1A6 (UDP glucuronosyltransferase family 1 member A6)
- UGT1A8 (UDP glucuronosyltransferase family 1 member A8)
- UGT2A1 (UDP glucuronosyltransferase family 2 member A1 complex locus)
- UGT2B15 (UDP glucuronosyltransferase family 2 member B15)
- GUSB (glucuronidase beta)
- UGT1A7 (UDP glucuronosyltransferase family 1 member A7)
- UGT1A10 (UDP glucuronosyltransferase family 1 member A10)
- UGT2A3 (UDP glucuronosyltransferase family 2 member A3)
- UGT1A4 (UDP glucuronosyltransferase family 1 member A4)
- UGT1A9 (UDP glucuronosyltransferase family 1 member A9)
- UGT1A5 (UDP glucuronosyltransferase family 1 member A5)
- UGT2B4 (UDP glucuronosyltransferase family 2 member B4)
- UGT1A3 (UDP glucuronosyltransferase family 1 member A3)
- UGT2B17 (UDP glucuronosyltransferase family 2 member B17)
- UGT2B28 (UDP glucuronosyltransferase family 2 member B28)
- UGT1A1 (UDP glucuronosyltransferase family 1 member A1)
- UGT2B7 (UDP glucuronosyltransferase family 2 member B7)
- UGT2B11 (UDP glucuronosyltransferase family 2 member B11)

Link: http://www.hmdb.ca/metabolites/HMDB10355
